Organism: Mus musculus
Source: Alliance of Genome Resources curated wild-type expression
Aspect: anatomical structure

Genes expressed here (351):
- 1810010H24Rik (RIKEN cDNA 1810010H24 gene): (TS23, RNA in situ) PMID:21267068
- 2310022B05Rik: (TS23, RNA in situ) PMID:21267068
- 2310033P09Rik: (TS23, RNA in situ) PMID:21267068
- 2810459M11Rik: (TS23, RNA in situ) PMID:21267068
- A130088B03Rik: (TS23, RNA in situ) PMID:21267068
- Abca1: (TS23, RNA in situ) PMID:21267068
- Abcd2: (TS23, RNA in situ) PMID:21267068
- Abhd4: (TS23, RNA in situ) PMID:21267068
- Abtb2: (TS23, RNA in situ) PMID:21267068
- Acadl: (TS23, RNA in situ) PMID:21267068
- Acot1: (TS23, RNA in situ) PMID:21267068
- Acox1: (TS23, RNA in situ) PMID:21267068
- Adcyap1r1: (TS23, RNA in situ) PMID:21267068
- Add3: (TS23, RNA in situ) PMID:21267068
- Adgrv1: (TS23, RNA in situ) PMID:21267068
- Adhfe1: (TS23, RNA in situ) PMID:21267068
- Afap1l2: (TS23, RNA in situ) PMID:21267068
- Alcam: (TS23, RNA in situ) PMID:21267068
- Aldh1l1 (aldehyde dehydrogenase 1 family, member L1): (TS23, RNA in situ) PMID:21267068
- Aldh6a1: (TS23, RNA in situ) PMID:21267068
- Aldoart2: (TS23, RNA in situ) PMID:21267068
- Aldoc: (TS23, RNA in situ) PMID:21267068
- Anxa1: (TS23, RNA in situ) PMID:21267068
- Appl2: (TS23, RNA in situ) PMID:21267068
- Aqp4: (TS23, RNA in situ) PMID:21267068
- Arhgdig: (TS23, RNA in situ) PMID:21267068
- Arhgef4: (TS23, RNA in situ) PMID:21267068
- Armc2: (TS23, RNA in situ) PMID:21267068
- Arsg: (TS23, RNA in situ) PMID:21267068
- Asb4 (ankyrin repeat and SOCS box-containing 4): (TS23, RNA in situ) PMID:21267068
- Asrgl1: (TS23, RNA in situ) PMID:21267068
- Atp1b2 (ATPase, Na+/K+ transporting, beta 2 polypeptide): (TS23, RNA in situ) PMID:21267068
- Axin2: (TS23, RNA in situ) PMID:21267068
- BC024139: (TS23, RNA in situ) PMID:21267068
- Bcan: (TS23, RNA in situ) PMID:21267068
- Bicd2: (TS23, RNA in situ) PMID:21267068
- Birc2: (TS23, RNA in situ) PMID:21267068
- Boc: (TS23, RNA in situ) PMID:21267068
- Cachd1: (TS23, RNA in situ) PMID:21267068
- Cacnb2: (TS23, RNA in situ) PMID:21267068
- Casp6: (TS23, RNA in situ) PMID:21267068
- Cbs: (TS20, RNA in situ) PMID:12588964
- Ccdc60: (TS23, RNA in situ) PMID:21267068
- Cd164: (TS23, RNA in situ) PMID:21267068
- Cd81: (TS23, RNA in situ) PMID:21267068
- Cd9: (TS23, RNA in situ) PMID:21267068
- Cdc42ep4: (TS23, RNA in situ) PMID:21267068
- Cds1 (CDP-diacylglycerol synthase 1): (TS23, RNA in situ) PMID:21267068
- Cercam: (TS23, RNA in situ) PMID:21267068
- Chd7: (TS23, RNA in situ) PMID:21267068
- Ckb: (TS23, RNA in situ) PMID:21267068
- Ckm (creatine kinase, muscle): (TS23, RNA in situ) PMID:21267068
- Clxn: (TS23, RNA in situ) PMID:21267068
- Cmtm8: (TS23, RNA in situ) PMID:21267068
- Col2a1: (TS23, RNA in situ) PMID:21267068; (TS22, RNA in situ) PMID:1879363
- Col4a5: (TS23, RNA in situ) PMID:21267068
- Coq8b: (TS23, RNA in situ) PMID:21267068
- Cpne2: (TS23, RNA in situ) PMID:21267068
- Cpt1a: (TS23, RNA in situ) PMID:21267068
- Crym: (TS23, RNA in situ) PMID:21267068
- Cst3: (TS23, RNA in situ) PMID:21267068
- Ctbs: (TS23, RNA in situ) PMID:21267068
- Ctso: (TS23, RNA in situ) PMID:21267068
- Cx3cl1: (TS23, RNA in situ) PMID:21267068
- Cxcr4: (TS23, RNA in situ) PMID:21267068
- Cybrd1: (TS23, RNA in situ) PMID:21267068
- Cycs: (TS23, RNA in situ) PMID:21267068
- Cyp2j9 (cytochrome P450, family 2, subfamily j, polypeptide 9): (TS23, RNA in situ) PMID:21267068
- Daam2: (TS23, RNA in situ) PMID:21267068
- Dazap2: (TS23, RNA in situ) PMID:21267068
- Dbx2: (TS23, RNA in situ) PMID:21267068
- Dclk1: (TS23, RNA in situ) PMID:21267068
- Dcun1d5: (TS23, RNA in situ) PMID:21267068
- Ddah1: (TS23, RNA in situ) PMID:21267068
- Dhcr24: (TS23, RNA in situ) PMID:21267068
- Dipk1c: (TS23, RNA in situ) PMID:21267068
- Dlc1: (TS23, RNA in situ) PMID:21267068
- Dll1: (TS23, RNA in situ) PMID:21267068
- Dmd: (TS23, RNA in situ) PMID:21267068
- Dnajb13: (TS23, RNA in situ) PMID:21267068
- Draxin: (TS23, RNA in situ) PMID:21267068
- Drc3: (TS23, RNA in situ) PMID:21267068
- Dtna: (TS23, RNA in situ) PMID:21267068
- Dtx4: (TS23, RNA in situ) PMID:21267068
- Ednrb: (TS23, RNA in situ) PMID:21267068
- Eeig2: (TS23, RNA in situ) PMID:21267068
- Efnb1: (TS23, RNA in situ) PMID:21267068
- Egfr: (TS23, RNA in situ) PMID:21267068
- Emp2: (TS23, RNA in situ) PMID:21267068
- Enpp2: (TS23, RNA in situ) PMID:21267068
- Epdr1: (TS23, RNA in situ) PMID:21267068
- Epha3: (TS23, RNA in situ) PMID:21267068
- Ephb1 (Eph receptor B1): (TS23, RNA in situ) PMID:21267068
- Eps15: (TS20, RNA in situ) PMID:7566980; (TS23, RNA in situ) PMID:21267068
- Erbb2: (TS23, RNA in situ) PMID:21267068
- Etv5: (TS23, RNA in situ) PMID:21267068
- Eva1c: (TS23, RNA in situ) PMID:21267068
- Exo1: (TS23, RNA in situ) PMID:21267068
- Ezr: (TS23, RNA in situ) PMID:21267068
- F3: (TS23, RNA in situ) PMID:21267068
- Fabp7: (TS23, RNA in situ) PMID:21267068
- Fam110d: (TS23, RNA in situ) PMID:21267068
- Fam180a: (TS23, RNA in situ) PMID:21267068
- Fat3: (TS23, RNA in situ) PMID:21267068
- Fermt2: (TS23, RNA in situ) PMID:21267068
- Fgf15: (TS23, RNA in situ) PMID:21267068
- Fgfbp3: (TS23, RNA in situ) PMID:21267068
- Fgfrl1: (TS23, RNA in situ) PMID:21267068
- Firre: (TS23, RNA in situ) PMID:21267068
- Fkbp1a: (TS23, RNA in situ) PMID:21267068
- Foxb1: (TS23, RNA in situ) PMID:21267068
- Frzb: (TS23, RNA in situ) PMID:21267068
- Fzd9 (frizzled class receptor 9): (TS23, RNA in situ) PMID:21267068
- Gabrd: (TS23, RNA in situ) PMID:21267068
- Galnt16: (TS23, RNA in situ) PMID:21267068
- Gask1b: (TS23, RNA in situ) PMID:21267068
- Gatd3a (glutamine amidotransferase like class 1 domain containing 3A): (TS23, RNA in situ) PMID:21267068
- Gli2: (TS23, RNA in situ) PMID:21267068
- Glis3: (TS23, RNA in situ) PMID:21267068
- Gnai2: (TS23, RNA in situ) PMID:21267068
- Gng12: (TS23, RNA in situ) PMID:21267068
- Gpam: (TS23, RNA in situ) PMID:21267068
- Gpc4: (TS23, RNA in situ) PMID:21267068
- Gpm6b: (TS23, RNA in situ) PMID:21267068
- Gpr17: (TS23, RNA in situ) PMID:21267068
- Gpt2: (TS23, RNA in situ) PMID:21267068
- Gramd1c: (TS23, RNA in situ) PMID:21267068
- Grb10: (TS23, RNA in situ) PMID:21267068
- Gsta4: (TS23, RNA in situ) PMID:21267068
- Gstm1: (TS23, RNA in situ) PMID:21267068
- H1f5: (TS23, RNA in situ) PMID:21267068
- H2ac19: (TS23, RNA in situ) PMID:21267068
- H2az2: (TS23, RNA in situ) PMID:21267068
- Hacl1: (TS23, RNA in situ) PMID:21267068
- Hadh: (TS23, RNA in situ) PMID:21267068
- Hdac8: (TS23, RNA in situ) PMID:21267068
- Hs3st1: (TS23, RNA in situ) PMID:21267068
- Hs3st3a1: (TS23, RNA in situ) PMID:21267068
- Hsd17b4: (TS23, RNA in situ) PMID:21267068
- Ide: (TS23, RNA in situ) PMID:21267068
- Idi1: (TS23, RNA in situ) PMID:21267068
- Il17rd: (TS23, RNA in situ) PMID:21267068
- Iqcg: (TS23, RNA in situ) PMID:21267068
- Iqgap2: (TS23, RNA in situ) PMID:21267068
- Iqsec1: (TS23, RNA in situ) PMID:21267068
- Irx2: (TS23, RNA in situ) PMID:21267068
- Itgb8: (TS23, RNA in situ) PMID:21267068
- Itsn1: (TS23, RNA in situ) PMID:21267068
- Jag1 (jagged 1): (TS23, RNA in situ) PMID:21267068
- Jam3: (TS23, RNA in situ) PMID:21267068
- Jun: (TS23, RNA in situ) PMID:21267068
- Kcne5 (potassium voltage-gated channel subfamily E regulatory subunit 5): (TS23, RNA in situ) PMID:21267068
- Kcnj10: (TS23, RNA in situ) PMID:21267068
- Kcnk2: (TS23, RNA in situ) PMID:21267068
- Kcnmb4: (TS23, RNA in situ) PMID:21267068
- Kif1b (kinesin family member 1B): (TS23, RNA in situ) PMID:21267068
- Kif20a: (TS23, RNA in situ) PMID:21267068
- Kif23: (TS23, RNA in situ) PMID:21267068
- Kitl: (TS23, RNA in situ) PMID:21267068
- Klf15: (TS23, RNA in situ) PMID:21267068
- Kpna1: (TS23, RNA in situ) PMID:21267068
- Lamp1: (TS23, RNA in situ) PMID:21267068
- Lgi3: (TS23, RNA in situ) PMID:21267068
- Lhcgr: (TS23, RNA in situ) PMID:21267068
- Lhx3: (TS23, RNA in situ) PMID:21267068
- Lmcd1: (TS23, RNA in situ) PMID:21267068; (TS20, RNA in situ) PMID:14516664
- Lrp1: (TS23, RNA in situ) PMID:21267068
- Lrp2: (TS23, RNA in situ) PMID:21267068
- Lrrn1: (TS23, RNA in situ) PMID:21267068
- Ltbp3: (TS23, RNA in situ) PMID:21267068
- Lxn: (TS23, RNA in situ) PMID:21267068
- Lynx1: (TS23, RNA in situ) PMID:21267068
- Man2b2: (TS23, RNA in situ) PMID:21267068
- Mcm2: (TS23, RNA in situ) PMID:21267068
- Med25: (TS23, RNA in situ) PMID:21267068
- Metrnl: (TS23, RNA in situ) PMID:21267068
- Mfge8: (TS23, RNA in situ) PMID:21267068
- Mgll (monoglyceride lipase): (TS23, RNA in situ) PMID:21267068
- Mgst1 (microsomal glutathione S-transferase 1): (TS23, RNA in situ) PMID:21267068
- Mib1: (TS23, RNA in situ) PMID:21267068
- Mid1: (TS23, RNA in situ) PMID:21267068
- Mir9-3hg: (TS23, RNA in situ) PMID:21267068
- Mlc1: (TS23, RNA in situ) PMID:21267068
- Mmd2: (TS23, RNA in situ) PMID:21267068
- Mpdz: (TS23, RNA in situ) PMID:21267068
- Mrps18c: (TS23, RNA in situ) PMID:21267068
- Msmo1: (TS23, RNA in situ) PMID:21267068
- Msx3: (TS23, RNA in situ) PMID:21267068
- Mt3: (TS23, RNA in situ) PMID:21267068
- Mthfd1: (TS23, RNA in situ) PMID:21267068
- Mtmr10: (TS23, RNA in situ) PMID:21267068
- Muc1: (TS23, RNA in situ) PMID:21267068
- Mybl1: (TS23, RNA in situ) PMID:21267068; (TS21, RNA in situ) PMID:7813437
- Mybpc1: (TS23, RNA in situ) PMID:21267068
- Myo10: (TS23, RNA in situ) PMID:21267068
- Myo1b (myosin IB): (TS23, RNA in situ) PMID:21267068
- Myorg (myogenesis regulating glycosidase (putative)): (TS23, RNA in situ) PMID:21267068
- Nbl1: (TS23, RNA in situ) PMID:21267068
- Nckap5: (TS23, RNA in situ) PMID:21267068
- Ndnf: (TS23, RNA in situ) PMID:21267068
- Ndrg2: (TS23, RNA in situ) PMID:21267068
- Nedd9: (TS23, RNA in situ) PMID:21267068
- Neurod1: (TS23, RNA in situ) PMID:21267068
- Neurod4: (TS23, RNA in situ) PMID:21267068
- Neurog2: (TS23, RNA in situ) PMID:21267068
- Nherf1 (NHERF family PDZ scaffold protein 1): (TS23, RNA in situ) PMID:21267068
- Nid1: (TS23, RNA in situ) PMID:21267068
- Ninj1 (ninjurin 1): (TS23, RNA in situ) PMID:21267068
- Notch1: (TS23, RNA in situ) PMID:21267068
- Notch2: (TS23, RNA in situ) PMID:21267068
- Npc2: (TS23, RNA in situ) PMID:21267068
- Nrarp: (TS23, RNA in situ) PMID:21267068
- Ntn1: (TS23, RNA in situ) PMID:21267068
- Nwd1: (TS23, RNA in situ) PMID:21267068
- Odad1: (TS23, RNA in situ) PMID:21267068
- Osbpl3: (TS23, RNA in situ) PMID:21267068
- P2rx4: (TS23, RNA in situ) PMID:21267068
- P4ha3: (TS23, RNA in situ) PMID:21267068
- Pacrg: (TS23, RNA in situ) PMID:21267068
- Pald1: (TS23, RNA in situ) PMID:21267068
- Pamr1: (TS23, RNA in situ) PMID:21267068
- Paqr6: (TS23, RNA in situ) PMID:21267068
- Paqr7: (TS23, RNA in situ) PMID:21267068
- Pard3b: (TS23, RNA in situ) PMID:21267068
- Pax3: (TS23, RNA in situ) PMID:21267068
- Pax6: (TS23, RNA in situ) PMID:21267068
- Pbk: (TS23, RNA in situ) PMID:21267068
- Pbxip1: (TS23, RNA in situ) PMID:21267068
- Pcna: (TS23, RNA in situ) PMID:21267068
- Pcp4: (TS23, RNA in situ) PMID:21267068
- Pcx: (TS23, RNA in situ) PMID:21267068
- Pdlim4: (TS23, RNA in situ) PMID:21267068
- Pdpn (podoplanin): (TS23, RNA in situ) PMID:21267068
- Pea15a (proliferation and apoptosis adaptor protein 15A): (TS23, RNA in situ) PMID:21267068
- Pea15b-ps (proliferation and apoptosis adaptor protein 15B, pseudogene): (TS23, RNA in situ) PMID:21267068
- Per2: (TS23, RNA in situ) PMID:21267068
- Pfkm: (TS23, RNA in situ) PMID:21267068
- Pgpep1: (TS23, RNA in situ) PMID:21267068
- Phf19: (TS23, RNA in situ) PMID:21267068
- Phlpp1: (TS23, RNA in situ) PMID:21267068
- Pif1: (TS23, RNA in situ) PMID:21267068
- Pla2g5: (TS23, RNA in situ) PMID:21267068
- Pla2g7: (TS23, RNA in situ) PMID:21267068
- Pld2: (TS23, RNA in situ) PMID:21267068
- Plekha2 (pleckstrin homology domain containing A2): (TS23, RNA in situ) PMID:21267068
- Plekha7: (TS23, RNA in situ) PMID:21267068
- Plod1: (TS23, RNA in situ) PMID:21267068
- Plpp3: (TS23, RNA in situ) PMID:21267068
- Plxdc2 (plexin domain containing 2): (TS23, RNA in situ) PMID:21267068
- Plxnb2: (TS23, RNA in situ) PMID:21267068
- Pou3f3: (TS23, RNA in situ) PMID:21267068
- Ppt1: (TS23, RNA in situ) PMID:21267068
- Prex1: (TS23, RNA in situ) PMID:21267068
- Prex2: (TS23, RNA in situ) PMID:21267068
- Prokr1: (TS23, RNA in situ) PMID:21267068
- Prox1: (TS23, RNA in situ) PMID:21267068
- Psat1: (TS23, RNA in situ) PMID:21267068
- Psme3: (TS23, RNA in situ) PMID:21267068
- Psph: (TS23, RNA in situ) PMID:21267068
- Psrc1: (TS23, RNA in situ) PMID:21267068
- Ptch1: (TS23, RNA in situ) PMID:21267068
- Pter: (TS23, RNA in situ) PMID:21267068
- Ptf1a: (TS23, RNA in situ) PMID:21267068
- Qki: (TS23, RNA in situ) PMID:21267068
- Rad51: (TS23, RNA in situ) PMID:21267068
- Rassf2: (TS23, RNA in situ) PMID:21267068
- Rassf4: (TS23, RNA in situ) PMID:21267068
- Rcn1 (reticulocalbin 1): (TS23, RNA in situ) PMID:21267068
- Rcn2: (TS23, RNA in situ) PMID:21267068
- Rdh5: (TS23, RNA in situ) PMID:21267068
- Reep3: (TS23, RNA in situ) PMID:21267068
- Rfx4: (TS23, RNA in situ) PMID:21267068
- Rgcc: (TS23, RNA in situ) PMID:21267068
- Rgs20: (TS23, RNA in situ) PMID:21267068
- Rhcg: (TS23, RNA in situ) PMID:21267068
- Rilpl1: (TS23, RNA in situ) PMID:21267068
- Rlbp1: (TS23, RNA in situ) PMID:21267068
- Rnf13: (TS23, RNA in situ) PMID:21267068
- Rnf144b (ring finger protein 144B): (TS23, RNA in situ) PMID:21267068
- Rnf180: (TS23, RNA in situ) PMID:21267068
- Rpa1 (replication protein A1): (TS23, RNA in situ) PMID:21267068
- Rps27l (ribosomal protein S27-like): (TS23, RNA in situ) PMID:21267068
- Sall1 (spalt like transcription factor 1): (TS23, RNA in situ) PMID:21267068
- Sall3: (TS23, RNA in situ) PMID:21267068
- Sass6: (TS23, RNA in situ) PMID:21267068
- Scd3: (TS23, RNA in situ) PMID:21267068
- Sdf2l1: (TS23, RNA in situ) PMID:21267068
- Selenom: (TS23, RNA in situ) PMID:21267068
- Sema6a: (TS23, RNA in situ) PMID:21267068
- Serpine2: (TS23, RNA in situ) PMID:21267068
- Sfxn5: (TS23, RNA in situ) PMID:21267068
- Shc3: (TS23, RNA in situ) PMID:21267068
- Siae: (TS23, RNA in situ) PMID:21267068
- Sipa1l2: (TS23, RNA in situ) PMID:21267068
- Slc17a8 (solute carrier family 17 (sodium-dependent inorganic phosphate cotransporter), member 8): (TS23, RNA in situ) PMID:21267068
- Slc1a3: (TS23, RNA in situ) PMID:21267068
- Slc27a1: (TS23, RNA in situ) PMID:21267068
- Slc2a13: (TS23, RNA in situ) PMID:21267068
- Slc39a1: (TS23, RNA in situ) PMID:21267068
- Slc39a12: (TS23, RNA in situ) PMID:21267068
- Slc4a4: (TS23, RNA in situ) PMID:21267068
- Slc6a11: (TS23, RNA in situ) PMID:21267068
- Slc6a9: (TS23, RNA in situ) PMID:21267068
- Slc7a10: (TS23, RNA in situ) PMID:21267068
- Slc7a3: (TS23, RNA in situ) PMID:21267068
- Slc9d1: (TS23, RNA in situ) PMID:21267068
- Smoc1: (TS23, RNA in situ) PMID:21267068
- Snx5: (TS23, RNA in situ) PMID:21267068
- Socs4: (TS23, RNA in situ) PMID:21267068
- Sorcs2: (TS22, RNA in situ) PMID:11165493
- Sox1: (TS23, RNA in situ) PMID:21267068
- Sox2: (TS23, RNA in situ) PMID:21267068
- Sox8: (TS23, RNA in situ) PMID:21267068
- Sox9: (TS23, RNA in situ) PMID:21267068
- Specc1: (TS23, RNA in situ) PMID:21267068
- Spice1: (TS23, RNA in situ) PMID:21267068
- Spink4: (TS23, RNA in situ) PMID:21267068
- Spon1: (TS23, RNA in situ) PMID:21267068
- Stxbp6: (TS23, RNA in situ) PMID:21267068
- Tacc3: (TS23, RNA in situ) PMID:21267068
- Tcf7l2: (TS23, RNA in situ) PMID:21267068
- Tctn2: (TS23, RNA in situ) PMID:21267068
- Tead2: (TS23, RNA in situ) PMID:21267068
- Tgif2: (TS23, RNA in situ) PMID:21267068
- Tifa: (TS23, RNA in situ) PMID:21267068
- Timp3: (TS23, RNA in situ) PMID:21267068
- Timp4: (TS23, RNA in situ) PMID:21267068
- Tmem138: (TS23, RNA in situ) PMID:21267068
- Tmem47: (TS23, RNA in situ) PMID:21267068
- Tnc (tenascin C): (TS23, RNA in situ) PMID:21267068
- Tox3: (TS23, RNA in situ) PMID:21267068
- Tpp1: (TS23, RNA in situ) PMID:21267068
- Tppp3 (tubulin polymerization-promoting protein family member 3): (TS23, RNA in situ) PMID:21267068
- Trak1: (TS23, RNA in situ) PMID:21267068
- Trim9: (TS23, RNA in situ) PMID:21267068
- Trmt10c: (TS23, RNA in situ) PMID:21267068
- Trps1: (TS23, RNA in situ) PMID:21267068
- Tspan7: (TS23, RNA in situ) PMID:21267068
- Ttc12: (TS23, RNA in situ) PMID:21267068
- Ttyh1: (TS23, RNA in situ) PMID:21267068
- Ttyh2: (TS23, RNA in situ) PMID:21267068
- Ubr5: (TS23, RNA in situ) PMID:21267068
- Ung: (TS23, RNA in situ) PMID:21267068
- Urod: (TS23, RNA in situ) PMID:21267068
- Vit: (TS23, RNA in situ) PMID:21267068
- Vps37b: (TS23, RNA in situ) PMID:21267068
- Vstm2b: (TS23, RNA in situ) PMID:21267068
- Zfp219: (TS23, RNA in situ) PMID:21267068
- Zfp36l1: (TS23, RNA in situ) PMID:21267068
- Zfp637: (TS23, RNA in situ) PMID:21267068
- Zic1: (TS23, RNA in situ) PMID:21267068

Structure: medulla oblongata basal plate ventricular layer
Identifier: EMAPA:17560
Parent terms: is a medulla oblongata ventricular layer; part of medulla oblongata basal plate
